Organism: Homo sapiens
Source: Enrichr library Rummagene kinases
Set type: gene sets mined from supplementary tables of open-access papers
Resource: https://rummagene.com/

Genes (45):
ADD3, ARB2A, BAZ1A, BMP5, CALD1, CASP4, CASP5, CAV2, CFI, COBLL1, CTSO, DDR2, ECM2, EDNRA, EPS8, FLI1, FZD6, GUCY1A1, HDGFL3, HIF1A, LAMB1, MAN1A1, MAP3K1, MARCKS, MECOM,
MNDA, NAB1, PKD2, PROS1, PTBP3, PTPN12, PYHIN1, SASH1, SEC24D, SERPINI1, SGCE, SH3BGRL, SPARCL1, SWAP70, TRPC1, TWF1, VCAN, YES1, ZC2HC1A, ZC3HAV1

Gene set: PMC8200445-JCSM-12-629-s002.xlsx-RET Vs disuse-Up Y RET Only Modules RET
Study: PMC8200445
